Gene set: HP_PITUITARY_PROLACTIN_CELL_ADENOMA
Species: Homo sapiens
Database: MSigDB 2026.2.Hs, Human Phenotype Ontology
Description: Pituitary prolactin cell adenoma. A type of pituitary adenoma originating in prolactin secreting cells. This kind of adenoma is characterized by overproduction of prolactin, and may cause loss of menstrual periods and breast milk production in women. [https://orcid.org/0000-0002-0538-4547]
Exact source: HP:0006767

Members (6):
MEN1, CDKN2B, CDKN1B, YY1, AIP, GPR101
